# cellular response to topologically incorrect protein

Organism: Homo sapiens
Source: miEAA, miRPathDB GO Biological process mature

microRNAs (24):
- hsa-miR-298
- hsa-miR-95-3p
- hsa-miR-29c-3p
- hsa-let-7a-5p
- hsa-miR-497-5p
- hsa-miR-221-3p
- hsa-miR-26b-5p
- hsa-miR-494-3p
- hsa-miR-128-3p
- hsa-miR-140-5p
- hsa-miR-424-5p
- hsa-miR-29a-3p
- hsa-miR-222-3p
- hsa-miR-503-5p
- hsa-miR-6732-5p
- hsa-miR-142-3p
- hsa-miR-320c
- hsa-miR-15a-5p
- hsa-miR-543
- hsa-miR-3664-3p
- hsa-miR-29b-3p
- hsa-miR-423-3p
- hsa-miR-214-3p
- hsa-miR-206
